Cerebral Angiitis
Homo sapiens, Harmonizome dataset DisGeNET Gene-Disease Associations

Link: https://www.disgenet.org/browser/0/1/0/C0238051
Set type: disease
Association: gene-disease associations curated from genetic association studies
Measurement: genetic association by data aggregation from genome-wide association and other genetic association studies

Genes (7):
CSF2, DOCK8, EMD, LAMC2, NEFL, PNP, TREX1
